# Glaucoma, Primary Open Angle

Organism: Homo sapiens
Source: DisGeNET, all sources
Class: Disease or Syndrome

Score 0.3 or more (13):
OPTN, MYOC, CAV1, CAV2, WDR36, CDKN2B-AS1, TMCO1, FNDC3B, TXNRD2, FOXC1, PTGS2, ATXN2, TP53BP2

Score 0.1 to 0.3 (16):
GUCY1A1, LTBP2, CARD10, APOE, CYP1B1, DDX3X, GSTM1, LOXL1, MTHFR, NOS3, OPA1, SIX6, TGFB2, TP53, FASTKD1, MYOCOS

Score below 0.1, mostly text-mined (353):
MMP9, PLXNA2, SIX1, TLR4, TNF, IL1B, ASB10, ABCA1, GSTT1, IL1A, GAS7, CDKN2B, ATOH7, BDNF, CCN2, FN1, GLC1B, GLC1C, XRCC1, HPGDS, TBK1, SLCO6A1, GSTK1, ADRB2, MMP1,
MT1A, MT1B, MT1E, MT1F, MT1G, MT1H, MT1JP, MT1M, MT1L, MT1X, MTNR1A, NTF4, PSD, TIMP1, MMRN1, MT1IP, ACE, EDN1, GSTM2, MMP2, MT-CO1, SHBG, SPARC, CDC7, CYP46A1,
OPTC, IL20, AFAP1, COL18A1, EFEMP1, ABO, ALB, AQP1, CAT, CD40, CDK9, CDKN1A, CDKN2A, COL1A1, COL5A1, COL8A2, CTSD, CYP2D6, ELN, FLNB, GALC, GLC1D, GMDS, GSTP1, IL10,
LMX1B, MUTYH, NFKB1, NPPA, OGG1, PTGFR, PTGS1, SOD1, SOD2, SPP1, TGFB1, TGFBR3, TIMP2, VEGFA, USO1, ARHGEF7, SELENBP1, SLC23A2, VAV3, NXF1, SEC14L2, IL17B, ASCC1, IL20RB, CCHCR1,
SRBD1, BIRC6, ADAMTS10, MINDY4, PLXDC2, TMTC2, H3P40, SERPINA3, ACTB, ACTG1, ACTG2, PARP1, AGER, AKT1, ANGPT2, ANXA5, APBB2, APEX1, APOC3, APP, RHOA, ARSD, AXL, BAK1, BMP4,
BRCA1, C1QBP, C3, CACNA1C, CACNA2D1, CALCA, CDH1, CDH5, CDX2, CLCN2, CLU, CNTF, COL5A2, COL8A1, COL11A1, COL15A1, MAP3K8, CRYAB, CST3, CUX1, CYP1A1, CYP2C19, CYP27A1, DBN1, DCN,
DDIT3, COCH, DLG2, DNASE1L3, EBF1, EDNRA, EIF2D, EGFR, EGR1, ESR1, ESR2, FBLN1, FBN1, FUT7, GAS1, GJA1, GLB1, GLC3B, CXCR3, GRIN2B, NR3C1, HAS2, HK2, HLA-A, HLA-DQB1,
HLA-DRB1, HES1, HSPA1A, HSPA1B, HSPA4, HSPA5, HSPB1, HSPB2, HSPD1, HTC2, ICA1, IDH3A, IFNG, IGF2, IGFALS, IGKC, IL1RN, IL2, IL2RA, IL6, IL7, IL9, ISG20, ITGA5, ITGAV,
ITIH4, ITPR3, KDR, LDLR, LHCGR, LOXL2, MBL2, MBP, MAP3K1, MFGE8, MMP3, MMP12, MPO, MT-CO2, MT-ND2, RNR2, NFKB2, NOS2, NPPC, OAS3, OGN, PAH, SERPINE1, ABCB1, PITX2,
PKHD1, PLA2G4A, PLG, PPID, PRKAA1, PRNP, WNK3, PTEN, PTPRJ, PEX5, RAN, RBP1, ROCK1, ROS1, RPN2, SRL, CCL2, CCL4, CCL16, CXCL5, SFRP1, SRSF3, PMEL, SOAT1, SPOCK1,
SPRR2A, SULT1E1, TAP1, TEK, TGFB3, TGM2, THBS1, THBS2, TIMP3, TIMP4, TLR2, TNNT1, CRISP2, SCGB1A1, UROD, VAV2, VDR, VEGFC, HYAL3, RTCA, PDE5A, B4GALT3, HSPB3, DCLK1, FHL5,
ROCK2, GDF15, CCL4L2, SART3, SLC23A1, HDAC6, PPIF, CALCRL, FLOT1, ANGPTL7, ABCC4, RAMP2, FBLN5, PRPF8, PDIA5, STIP1, PRDM5, DDX20, PADI2, ACOT7, MLXIP, TPX2, ARHGEF12, SIRT1, HEYL,
PCOLCE2, SND1, MYLIP, TRPM5, RHOD, NTM, HSPA14, MZB1, FZR1, CHDH, LGALS14, RPGRIP1, ADAMTSL3, ATP10A, SLC4A10, SEMA6A, ZP4, ZNF410, ELOVL5, CIAO3, AGBL2, ASCC2, ZNF469, SPZ1, CNTNAP4,
MVB12B, MARCHF9, GLCCI1, FBLN7, MPP7, PLB1, CNTN4, ADAMTS17, PRSS55, MARCHF8, SH3PXD2B, NANOS2, ACTBL2, CCL4L1, MIR182, MIR210, MIR34B, POTEKP, MIR302D, GLC1K, GLC1J, POTEM, MIR630, GLC1N, LGTN,
MTCO2P12, LOC110599580, LINC02605

UMLS: C0339573
